Long metacarpals
Homo sapiens, Human Phenotype Ontology gene annotations

An abnormally increased length of the metacarpal bones.

Identifier: HP:0010493
Synonyms: Elongated long bone of hand; Increased length of metacarpals
Parent terms: is a Abnormal metacarpal morphology

Genes with this phenotype in their diseases (2):
- SCARF2 (scavenger receptor class F member 2): van den Ende-Gupta syndrome (OMIM:600920)
- NSD1 (nuclear receptor binding SET domain protein 1): Sotos syndrome (OMIM:117550, 1/3)
